# regulation of peptidase activity

Organism: Homo sapiens
Source: Harmonizome dataset GO Biological Process Annotations 2023
Set type: biological process
Association: gene-biological process associations from curated gene annotations
Measurement: association by literature curation

Any process that modulates the frequency, rate or extent of peptidase activity, the hydrolysis of peptide bonds within proteins. (Gene Ontology, GO_0052547)

Genes (28):
A2ML1 ATP13A2 CAV1 CST3 CST7 CSTA CSTB CTSB CTSH CTSK CTSL CTSS CTSV ECM1 EPPIN FURIN HDAC1 MAPK12 NDUFA13 NRDC PINK1 PRSS22 PSMA3 PSMB8 RCAN3
SERPINB3 SERPINB4 SVBP

Link: http://amigo.geneontology.org/amigo/term/GO_0052547
